Organism: Homo sapiens
Source: Enrichr library Rummagene signatures
Set type: gene sets mined from supplementary tables of open-access papers
Resource: https://rummagene.com/

Labelled up (133):
- RIMKLA (ribosomal modification protein rimK like family member A)
- ATP6V0A4 (ATPase H+ transporting V0 subunit a4)
- DDAH2 (DDAH family member 2, ADMA-independent)
- CDH3 (cadherin 3)
- TIMD4 (T cell immunoglobulin and mucin domain containing 4)
- FES (FES proto-oncogene, tyrosine kinase)
- IL23R (interleukin 23 receptor)
- BSPRY (B-box and SPRY domain containing)
- FBXO32 (F-box protein 32)
- ARL5B (ARF like GTPase 5B)
- EDNRB (endothelin receptor type B)
- HDC (histidine decarboxylase)
- CLDN12 (claudin 12)
- GZMA (granzyme A)
- FOSL1 (FOS like 1, AP-1 transcription factor subunit)
- NCOA2 (nuclear receptor coactivator 2)
- SERPING1 (serpin family G member 1)
- ADAM21 (ADAM metallopeptidase domain 21)
- CXCR3 (C-X-C motif chemokine receptor 3)
- DUSP6 (dual specificity phosphatase 6)
- TPST2 (tyrosylprotein sulfotransferase 2)
- CCNA1 (cyclin A1)
- POLR3G (RNA polymerase III subunit G)
- METRNL (meteorin like, glial cell differentiation regulator)
- F5 (coagulation factor V)
- SLC41A2 (solute carrier family 41 member 2)
- CAPN2 (calpain 2)
- GLIPR2 (GLI pathogenesis related 2)
- GZMK (granzyme K)
- WIPI1 (WD repeat domain, phosphoinositide interacting 1)
- SLC2A1 (solute carrier family 2 member 1)
- POFUT4 (protein O-fucosyltransferase 4)
- MT1X (metallothionein 1X)
- AHNAK (AHNAK nucleoprotein)
- SERPINI1 (serpin family I member 1)
- OTOF (otoferlin)
- ATP8B4 (ATPase phospholipid transporting 8B4 (putative))
- GALNT3 (polypeptide N-acetylgalactosaminyltransferase 3)
- SLFN12L (schlafen family member 12 like)
- SLC25A4 (solute carrier family 25 member 4)
- CD180 (CD180 molecule)
- MOSPD2 (motile sperm domain containing 2)
- FBXO30 (F-box protein 30)
- PLAUR (plasminogen activator, urokinase receptor)
- IL3 (interleukin 3)
- CCND3 (cyclin D3)
- SLC26A4 (solute carrier family 26 member 4)
- PALLD (palladin, cytoskeletal associated protein)
- POU2AF1 (POU class 2 homeobox associating factor 1)
- SLFN12 (schlafen family member 12)
- TENT5C (terminal nucleotidyltransferase 5C)
- CIART (circadian associated repressor of transcription)
- NRP1 (neuropilin 1)
- KBTBD8 (kelch repeat and BTB domain containing 8)
- MAP1A (microtubule associated protein 1A)
- CRYZ (crystallin zeta)
- GIMAP1 (GTPase, IMAP family member 1)
- CCL3L3 (C-C motif chemokine ligand 3 like 3)
- TFRC (transferrin receptor)
- CXCR6 (C-X-C motif chemokine receptor 6)
- HAVCR2 (hepatitis A virus cellular receptor 2)
- CDKN1A (cyclin dependent kinase inhibitor 1A)
- SLC7A5 (solute carrier family 7 member 5)
- RUBCNL (rubicon like autophagy enhancer)
- CHST11 (carbohydrate sulfotransferase 11)
- CLDND1 (claudin domain containing 1)
- RUNX2 (RUNX family transcription factor 2)
- COL6A3 (collagen type VI alpha 3 chain)
- PRG4 (proteoglycan 4)
- ZFP36 (ZFP36 zinc finger CCCH-type)
- GPR87 (G protein-coupled receptor 87)
- SEC61A2 (SEC61 translocon subunit alpha 2)
- IL10 (interleukin 10)
- RASGEF1A (RasGEF domain family member 1A)
- MZB1 (marginal zone B and B1 cell specific protein)
- GPAT3 (glycerol-3-phosphate acyltransferase 3)
- PROCR (protein C receptor)
- GALNT10 (polypeptide N-acetylgalactosaminyltransferase 10)
- FAR1 (fatty acyl-CoA reductase 1)
- DYRK3 (dual specificity tyrosine phosphorylation regulated kinase 3)
- NAPSA (napsin A aspartic peptidase)
- BPNT1 (3'(2'), 5'-bisphosphate nucleotidase 1)
- PHKA1 (phosphorylase kinase regulatory subunit alpha 1)
- CLU (clusterin)
- SLC4A10 (solute carrier family 4 member 10)
- NIPAL1 (NIPA like domain containing 1)
- HOPX (HOP homeobox)
- RNF19A (ring finger protein 19A, RBR E3 ubiquitin protein ligase)
- CHURC1-FNTB (CHURC1-FNTB readthrough)
- CCL18 (C-C motif chemokine ligand 18)
- INSIG1 (insulin induced gene 1)
- DDX4 (DEAD-box helicase 4)
- CCL3 (C-C motif chemokine ligand 3)
- AHCYL2 (adenosylhomocysteinase like 2)
- SCAMP1 (secretory carrier membrane protein 1)
- NKG7 (natural killer cell granule protein 7)
- STON2 (stonin 2)
- HAVCR1 (hepatitis A virus cellular receptor 1)
- SYTL3 (synaptotagmin like 3)
- BBS12 (Bardet-Biedl syndrome 12)
- INAFM1 (InaF motif containing 1)
- MT2A (metallothionein 2A)
- VWA5A (von Willebrand factor A domain containing 5A)
- CDH1 (cadherin 1)
- CYRIA (CYFIP related Rac1 interactor A)
- SMOX (spermine oxidase)
- MCTP2 (multiple C2 and transmembrane domain containing 2)
- HPGD (15-hydroxyprostaglandin dehydrogenase)
- SLAMF1 (signaling lymphocytic activation molecule family member 1)
- MSMO1 (methylsterol monooxygenase 1)
- CD300A (CD300a molecule)
- CXCL13 (C-X-C motif chemokine ligand 13)
- PALM2AKAP2 (PALM2 and AKAP2 fusion)
- CYTIP (cytohesin 1 interacting protein)
- CSE1L (chromosome segregation 1 like)
- SPAG6 (sperm associated antigen 6)
- RCAN2 (regulator of calcineurin 2)
- IL7R (interleukin 7 receptor)
- DMD (dystrophin)
- FNTB (farnesyltransferase, CAAX box, subunit beta)
- SPAG1 (sperm associated antigen 1)
- PGGHG (protein-glucosylgalactosylhydroxylysine glucosidase)
- RBKS (ribokinase)
- DUSP5 (dual specificity phosphatase 5)
- TSHZ2 (teashirt zinc finger homeobox 2)
- CCR1 (C-C motif chemokine receptor 1)
- CCL3L1 (C-C motif chemokine ligand 3 like 1)
- UBE2D1 (ubiquitin conjugating enzyme E2 D1)
- KIAA1671 (KIAA1671)
- HSD3B7 (hydroxy-delta-5-steroid dehydrogenase, 3 beta- and steroid delta-isomerase 7)
- FURIN (furin, paired basic amino acid cleaving enzyme)
- SEMA4A (semaphorin 4A)
- MKNK2 (MAPK interacting serine/threonine kinase 2)

Gene set: PMC7605554-media-2.xlsx-DEGs Specific For Each Wave-Late Up CD4 Specific
Study: PMC7605554
